Organism: Homo sapiens
Source: Probes & Drugs

Targets (19):
- ADORA2B (adenosine A2b receptor): biochemical pActivity 6.75
- ADRA2A (adrenoceptor alpha 2A): biochemical pActivity 6.78
- ALDH1A1 (aldehyde dehydrogenase 1 family member A1): biochemical pActivity 4.4
- CHRM1 (cholinergic receptor muscarinic 1): biochemical pActivity 8.1
- CYP1A2 (cytochrome P450 family 1 subfamily A member 2): biochemical pActivity 4.75
- CYP2D6 (cytochrome P450 family 2 subfamily D member 6 (gene/pseudogene)): biochemical pActivity 5.0
- CYP3A4 (cytochrome P450 family 3 subfamily A member 4): biochemical pActivity 4.5
- DRD2 (dopamine receptor D2): biochemical pActivity 5.32; cellular pActivity 5.64
- DRD3 (dopamine receptor D3): cellular pActivity 5.44
- DRD4 (dopamine receptor D4): partial agonist; biochemical pActivity 7.93; cellular pActivity 8.08
- GMNN (geminin DNA replication inhibitor): biochemical pActivity 4.7
- HIF1A (hypoxia inducible factor 1 subunit alpha): biochemical pActivity 5.3
- HTR1A (5-hydroxytryptamine receptor 1A): biochemical pActivity 6.42
- HTR2A (5-hydroxytryptamine receptor 2A): biochemical pActivity 5.4
- KDM4E (lysine demethylase 4E): biochemical pActivity 4.55
- LMNA (lamin A/C): biochemical pActivity 4.78
- PMP22 (peripheral myelin protein 22): biochemical pActivity 4.02
- THPO (thrombopoietin): biochemical pActivity 5.5
- THRB (thyroid hormone receptor beta): biochemical pActivity 5.55

Compound: PD-168077
